Organism: Drosophila melanogaster
Source: FlyEnrichr library GO Molecular Function 2018
Set type: genes annotated to a Gene Ontology molecular function

Genes (28):
CG31371, CG34041, CG31013, PH4alphaPV, CG32199, Hph, CG31016, CG18749, PH4alphaMP, CG4174, PH4alphaSG2, CG31021, CG32201, Pdi, PH4alphaEFB, PH4alphaSG1, CG18231, PH4alphaNE1, CG15539, CG9698, CG11828, CG31524, PH4alphaNE2, CG34345, PH4alphaNE3,
CG18234, CG18233, CG15864

Gene set: peptidyl-proline 4-dioxygenase activity (GO:0031545)
